Organism: Homo sapiens
Source: CellMarker 2.0
Tissue: Ovary
Condition: Ovarian Cancer

Marker genes (1):
- PTPRC (protein tyrosine phosphatase receptor type C): reported as CD45; experiment (PMID 31623682)

Cell type: Lymphocyte, Ovary, Ovarian Cancer
Cell Ontology: CL:0000542
Papers: Dissociation of solid tumor tissues with cold active protease for single-cell RNA-seq minimizes conserved collagenase-associated stress responses. Genome biology 2019 (PMID 31623682)
